microRNA set: tissue morphogenesis (GO:0048729)
Species: Rattus norvegicus
Database: miEAA, GO Annotations indirect mature

microRNAs (3):
- rno-miR-146a-5p
- rno-miR-29a-3p
- rno-miR-124-3p
